neuron-neuron synaptic transmission
Homo sapiens, Gene Ontology annotations

The process of synaptic transmission from a neuron to another neuron across a synapse.

Identifier: GO:0007270
Parent terms: is a chemical synaptic transmission
Aspect: biological process
Evidence codes: IBA biological aspect of ancestor; IEA electronic annotation; ISS sequence or structural similarity; NAS non-traceable author statement

Genes annotated directly (6):
- DLGAP2 (DLG associated protein 2): involved in, NAS PMID:9694864
- PNOC (prepronociceptin): involved in, IBA; IEA
- PTEN (phosphatase and tensin homolog): involved in, ISS
- OPRL1 (opioid related nociceptin receptor 1): involved in, IEA
- DRD2 (dopamine receptor D2): involved in, ISS
- KIF1B (kinesin family member 1B): involved in, ISS
